# PC(22:4(7Z,10Z,13Z,16Z)/20:5(5Z,8Z,11Z,14Z,17Z))

Organism: Homo sapiens
Source: Harmonizome dataset HMDB Metabolites of Enzymes
Set type: metabolite
Association: protein-metabolite associations by manual literature curation
Measurement: association by literature curation

Genes (77):
PEBP4, CEPT1, PLA2G2A, PNPLA6, PCTP, ARFGAP1, PLSCR5, CHPT1, PLA2G5, LCAT, PLA2G4B, PLA2G4C, ATP8A1, APOA5, PLA2G2C, ATP8B3, PLSCR2, PITPNM2, PLA2G12A, PLD6, PLA2G6, LYPLA2, LRAT, PLA2G12B, PLSCR3,
SGMS1, ATP11C, LYPLA1, PLD3, PLA2G4A, ATP10D, PLSCR4, PITPNB, ATP8A2, PLA2G4D, ATP8B4, ATP11B, PLA2G1B, ATP9A, LPCAT1, PCYT1A, ABCB4, PLA2G10, PCYT1B, CHKA, PLA2G4E, ATP8B2, PEBP1, PLA2G2F, PLA2G2D,
PEMT, PITPNA, MOGAT2, PLD2, PLCD3, PLA2G2E, LPCAT2, PLB1, ATP11A, ATP10A, PLTP, PLD4, PITPNM1, PLA2G3, PTDSS1, CLC, PLA2G4F, BDH1, PLSCR1, LPCAT3, ATP10B, PLA2G15, SGMS2, PITPNM3, SCGB1A1,
ATP8B1, PLD1

Link: http://www.hmdb.ca/metabolites/HMDB08642
